Organism: Xenopus tropicalis
Source: Gene Ontology annotations
Aspect: molecular function
Evidence codes: IBA biological aspect of ancestor; IEA electronic annotation

Genes annotated directly (5):
- arsg: enables, IEA; IBA
- sulf2 (sulfatase 2): enables, IEA
- arsk: enables, IEA; IBA
- arsd: enables, IEA; IBA
- sulf1 (sulfatase 1): enables, IEA

Genes annotated directly: enables, IBA (6):
arsa arsa.2 sts arsh LOC105946502 galns

GO term: arylsulfatase activity
Catalysis of the reaction: a phenol sulfate + H2O = a phenol + sulfate.
Identifier: GO:0004065
Synonyms: arylsulphatase activity
Parent terms: is a sulfuric ester hydrolase activity
